Organism: Mus musculus
Source: Alliance of Genome Resources curated wild-type expression
Aspect: anatomical structure

Genes expressed here (11):
- Epha4 (Eph receptor A4): (TS28, immunohistochemistry) PMID:11438928; (TS27, RNA in situ) PMID:9789074; 1 more
- Calca (calcitonin/calcitonin-related polypeptide, alpha): (TS24, immunohistochemistry) PMID:26403381
- E2f1 (E2F transcription factor 1): (TS22, RNA in situ) PMID:7624053
- Lsamp (limbic system-associated membrane protein): (TS28, RNA in situ) PMID:9221918
- Ebf1 (early B cell factor 1): (TS22, RNA in situ) PMID:9389446; (TS21, RNA in situ) PMID:9389446
- Clu (clusterin): (TS28, RNA in situ) PMID:18620027
- Isl1 (ISL1 transcription factor, LIM/homeodomain): (TS21, immunohistochemistry) PMID:8744440; (TS21, immunohistochemistry) PMID:21651972; 2 more
- Chat (choline O-acetyltransferase): (TS21, immunohistochemistry) PMID:21651972
- Rb1 (RB transcriptional corepressor 1): (TS22, RNA in situ) PMID:7624053
- Isl2 (insulin related protein 2 (islet 2)): (TS21, immunohistochemistry) PMID:8744440
- Lmo4 (LIM domain only 4): (TS25, RNA in situ) PMID:10512198

Structure: spinal cord intermediate grey
Identifier: EMAPA:35691
Parent terms: part of spinal cord gray matter
